Organism: Homo sapiens
Source: ChEA3 tissue library, innate immunity
Content: genes co-expressed with the factor in samples of this tissue

Co-expressed genes (300):
SOX11, RUNX1T1, ELAVL2, KIF3A, PAK3, DCX, CHL1, EBF2, PPFIA2, FNBP1L, EBF3, KIAA0408, RAB3C, ZIC1, NRXN1, CASK, RBFOX2, NAPB, MAP2, MAP6, NOVA1, KIF21A, NMNAT2, CACNA2D1, TMEM178B,
GRIA3, ROBO2, SNAP91, MYT1L, WNK3, GRIA4, NREP, NUDT11, PFN2, RBFOX1, GNG2, NFIA, SERTAD4, POU3F2, GPM6B, CXADR, IRX2, TCAF1, TMEFF1, ST6GAL2, NOL4, CTNND2, SEMA6A, CNTN1, DACH1,
FAM171A1, ABI2, ADGRB3, CDH2, RGMB, SCN3B, NEUROD6, MAPK10, ASXL3, LRATD1, TUBB2B, SCHIP1, DLG2, SLC35F1, NAP1L3, RP11-382A20.3, KIF5C, PNMA2, FAT3, TMEM35A, MAGI1, NEO1, KIAA1549L, PEG3, PCDHB14,
VANGL2, CD24, DPYSL3, SCD5, RP3-403A15.5, EN1, POU3F4, CSRNP3, MORN4, DDAH1, MAP9, ARFGEF3, FZD3, ANK2, DIRAS3, CASD1, NPAS3, SOX9, USP22, RCN2, SYT1, POU4F1, ST8SIA2, LSM14A, MN1,
HSDL1, RCOR2, REEP1, RFX4, TTC3, NTM, NDRG4, PTPRD, ST8SIA1, B3GALNT1, MTURN, TSPAN5, GRIA2, CTNNA2, NCAN, ZNF711, SOBP, SIX2, KIF5A, ADCY1, HTATSF1, DCLK1, NFIB, HMGN1, PGAP1,
DCLK2, ZNF536, AUTS2, FIBIN, MYH10, GPM6A, KIAA1549, PHF21B, NAP1L2, ELAVL4, TUB, FEZ1, FGF11, DIRAS1, NHLH2, DPP10, CDK5R1, SCN3A, GRIN2B, PCDH10, ARK2C, PPP1R3C, CRMP1, POU3F3, THSD7A,
CLVS2, UNC5D, SOX1, SLC17A6, PAX3, NSG2, RUFY3, ZNF608, STOX2, MAGI3, ROBO1, ADGRL3, DZIP1, CADPS, GRIA1, MBOAT2, CACHD1, SGCB, NBEA, ARHGAP21, ZIC2, MYEF2, NRG3, PKIA, GPR161,
KIF26B, PPP2R2B, GOLGA2P10, CACNG8, PPP1R9A, TRIM2, PNMA8A, NOVA2, WNT3, DZIP3, TFAP2B, PGAP4, MAP1B, PCDHB10, SCN2A, SOX4, CPLX2, NOS1AP, AKAP6, TMTC4, ID4, TMEFF2, SCAMP1, NUDT3, WNT7A,
FRRS1L, CNTN4, FLRT3, PIK3R3, ADCYAP1, CAMK4, CASTOR3P, TRAM1L1, SYT13, PTN, MYT1, ZIC3, PAK5, PAM, PHYHIPL, LRRC4C, PDZRN3, SV2A, SORBS1, LRCH2, SYT11, INA, SPTBN1, RFX3, NYAP1,
SLC30A9, KCNQ2, TMEM14A, ADCYAP1R1, AGAP1, LRRN1, CBX1, PTPN21, GPRASP1, NLGN4X, ZIC4, LRRC7, FSTL5, NCAM2, RAB6B, CFDP1, SMARCA1, TSPAN6, NADK2, DLG3, TMEM47, KIF3C, PRR36, RFTN2, BNIP3,
PCDHB2, ZNF532, KLF7, TMEM132C, NR2F2, NUDT10, MEGF10, EGLN1, FHOD3, EPHA7, KLHDC8A, KLC1, PCDHGB7, STMN2, MPP2, IL17RD, SYT4, KLHL23, MCF2L, NEUROG2, RCN1, ARL10, PEG10, FAM171B, ATCAY,
SLAIN1, NLGN3, LRRN3, EFNB3, ATRX, RALGPS1, EPB41L4B, ATAD1, CRISPLD1, SNCAIP, RAB9B, ZFYVE9, RALYL, CCDC184, DPYSL5, APLP1, GNAO1, AKT3, MARK1, MAGEF1, SCRN1, PIP4K2B, CPE, PLPPR4, ENO2

Transcription factor: BCL11B (BCL11 transcription factor B)
